NONHSAG042633
Homo sapiens, miEAA, NPInter mature

microRNAs (5):
hsa-miR-10a-3p, hsa-miR-10b-3p, hsa-miR-339-5p, hsa-miR-495-3p, hsa-miR-5688
